Structure: cranial mesonephric tubule of female
Species: Mus musculus
Database: Alliance of Genome Resources curated wild-type expression
Identifier: EMAPA:30544
Parent terms: is a cranial mesonephric tubule; part of mesonephric tubule of female
Child terms with annotated genes: mesonephric glomerulus of female (1); rest of cranial mesonephric tubule of female (3)
Aspect: anatomical structure

Genes expressed here (10):
- Cd24a (CD24a antigen): (TS20, RNA in situ)
- Cdkn1a (cyclin dependent kinase inhibitor 1A): (TS21, RNA in situ)
- Col18a1 (collagen, type XVIII, alpha 1): (TS20, RNA in situ)
- Cpb2 (carboxypeptidase B2): (TS20, RNA in situ)
- Cthrc1 (collagen triple helix repeat containing 1): (TS20, RNA in situ)
- Egfl6 (EGF-like-domain, multiple 6): (TS21, RNA in situ)
- Gpd1 (glycerol-3-phosphate dehydrogenase 1 (soluble)): (TS21, RNA in situ)
- Lama1 (laminin, alpha 1): (TS20, RNA in situ)
- Slc27a2 (solute carrier family 27 (fatty acid transporter), member 2): (TS21, RNA in situ)
- Tgm5 (transglutaminase 5): (TS21, RNA in situ)
